Kinome_864
Homo sapiens, DSigDB

Evidence: kinase inhibitor profiling, Roche panel

Targets (2):
- CLK4 (CDC like kinase 4): Ki 12.5893 nM
- STK17A (serine/threonine kinase 17a): Ki 12.5893 nM
